# DLX4 (distal-less homeobox 4)

Organism: Homo sapiens
Source: ChEA3 tissue library, osteoblast
Content: genes co-expressed with the factor in samples of this tissue

Co-expressed genes (300):
CA9, SLAMF9, ISM2, TREM1, ERO1A, PTPRH, IL13RA2, OFD1P5Y, SLC6A4, LCE3D, CREG2, FGL2, IGLON5, NTS, PCOLCE2, ZP1, RP11-441M10.1, KISS1R, RET, NDRG1, CTB-60B18.17, DLK1, C2orf72, RP1-229K20.5, HILPDA,
PLAT, TPBGL, IL33, IGSF9B, PFKFB3, EEF1A2, CTB-60B18.15, ANPEP, RP11-155G14.5, CASKIN1, ENO2, OR1J4, KCTD11, TEK, MMP19, F3, KRT33B, LINC03040, CH17-13I23.2, SPINT4, DLX3, SLC2A5, MUC13, RPL17P50, ADRA2B,
PDE4C, NMNAT2, PPP1R14C, NTF4, RP11-432I13.6, ATP1A3, ATG9B, DHRS9, COXFA4L2, MMP10, CDA, LHB, ADPRHL1, TIMP3, ALK, CTB-60B18.6, ZNF395, CGB3, SPAG4, RIMKLA, GFRA2, COL22A1, LLPHP1, RP11-686N4.1, TSPY2,
AC008694.3, SDAD1P4, CFAP20DC, PTPN22, PFKFB4, KRT18P56, APLN, SRD5A3, KCNA7, DNASE1L3, FIBCD1, STK35, EFNA3, SYT7, S100B, NPTX1, SLC16A1, DAW1, RHCG, TSKS, CNOT8, CRLF1, SERPINE1, ADTRP, RP11-491H9.4,
OR4D6, GRB14, ENKUR, LRRC8C, IFNE, GPER1, CTB-60B18.10, PAICSP6, PLOD2, MT3, HLA-J, GYS1, MXI1, TAF9B, LRRC10B, CD55, MTND2P19, FGF11, ADGRL4, GPI, CTAGE6, CAMKK1, MCHR1, ACOT11, AQP10,
EIF4EP4, BMP6, FAM162A, CRACR2B, SYTL3, BICDL2, ADSS1, PPP1R3G, GABBR2, AKR7A2P1, PLA2G2A, GPR146, OR1J2, SLCO4A1, GJC2, ITPR1, BNIP3, WFIKKN1, ZBTB8OSP1, ERRFI1, GBE1, RP11-304F15.5, ANGPTL4, PGF, ARFGEF3,
PAQR9, HSD3B7, FAM13A, PKP3, CLDN14, SYNPO, LXN, TCAF2P1, ALDOC, C10orf90, PGK1, STC1, APOA4, LCN1, HLA-G, CREB5, AGPAT4, CGB2, ALOX15B, CTB-60B18.22, ICAM5, PRELP, NIM1K, OSCAR, IGFBP3,
MGAT5, GRIN1, DEPP1, ZNF474, PODXL, KRT8P43, BNIP3L, RP11-77P16.3, ALG1L2, HMOX1, NXPH4, CA12, MTND1P34, CCT6P4, SLC2A13, P4HA1, C12orf56, OR1Q1, ESYT3, KCNC4, FRMPD4, ASCL2, GLYATL1, GLYATL2, B4GALT4,
RP11-474D14.2, SLC6A8, SYNGR3, VKORC1, BRD7P6, AC008264.4, FAM43B, DDX41, RP11-61L23.2, NLRP3P1, STAC2, OLFM1, HTR5A, ESR2, LY6K, SLC38A5, RGS20, CGB8, EGLN1, TPD52, CGB7, HTR6, CFAP96, MYOM3, GPAM,
IPMK, IGKV1D-37, MTCO1P7, SLC9B1P1, TRAV15, RP11-107C16.2, RP11-10A14.8, RP11-232A1.2, ADAM1A, ECEL1, RP11-249L12.1, UAP1, ANKRD37, LOX, MNMIP1, SLC2A1, STAC, GNRH1, SEMG1, CDON, ZPLD1, MORF4L1P7, TAS1R1, MCF2L, XXBAC-BCX360G3.2,
XXBAC-BPG554J19.2, XXBAC-BPG541D20.6, PTHLH, ZNF680P1, FRG2HP, NEUROD4, RP11-335E14.1, POFUT4, PNMA2, RP11-93K22.1, WNT9A, NT5E, OR10W1, NDNF, PTGS1, NDUFB9P2, PRKAA2, BPNT2, B3GNT4, ZNF541, RNF185, KDM3A, RP11-679I18.4, ERGIC1, OR52E2,
TFR2, ANO7, DUX4L16, RP11-1G11.2, UBA6, PPP1R3C, ADAMTS20, PYGM, PDK1, RAB40A, KRT8P32, VWA1, GPR160, ISLR2, RP11-618M23.1, CPA6, CTD-2194F4.2, VEGFA, SLC8A3, GAB3, RP11-196G11.1, GGT1, ZMYND8, PRKY, SMIM21
